# X-linked intellectual disability-hypotonic facies syndrome-1

Organism: Homo sapiens
Source: Rat Genome Database disease ontology annotations
Evidence codes: EXP inferred from experiment; IAGP association of genotype and phenotype

A syndromic X-linked intellectual disability that is characterized primarily by severely impaired intellectual development, dysmorphic facies, and a highly skewed X-inactivation pattern in carrier women and that has material basis in mutation in the ATRX gene on chromosome Xq13. This now comprises several syndromes previously reported separately, including Carpenter-Waziri syndrome, Holmes-Gang syndrome, and Smith-Fineman-Myers syndrome.

Genes annotated directly (2):
- ATRX (ATRX chromatin remodeler): EXP from CTD; IAGP from ClinVar; IAGP from OMIM; 16 more
- HUWE1 (HECT, UBA and WWE domain containing E3 ubiquitin protein ligase 1): IAGP from ClinVar PMID:25741868

Identifier: DOID:0080982
Synonyms: Carpenter-Waziri syndrome; Chudley-Lowry-Hoar syndrome; Chudley-Lowry syndrome; Chudley mental retardation syndrome; Chudley syndrome 1; Holmes-Gang syndrome
Parent terms: is a syndromic X-linked intellectual disability; is a hypogonadism; is a Growth Disorders; is a Deafness
